resistance to chemicals: abnormal (triazoles)
Candida albicans SC5314, Candida Genome Database phenotype annotations

Parent terms: is a resistance to chemicals: abnormal

Genes whose perturbation gives this phenotype (1):
- ERG11 (sterol 14-demethylase): unspecified, heterozygous diploid, classical genetics PMID:10537192
